# HARMINE TTD 00008398

Organism: Homo sapiens
Source: Enrichr library DSigDB
Set type: genes related to a drug: targets, kinase assay hits, perturbation signatures and literature links
Resource: http://tanlab.ucdenver.edu/DSigDB/DSigDBv1.0/

Genes (15):
ALDH1A1 APEX1 CLK1 CLK2 CLK3 CLK4 CYP1A2 CYP3A4 DYRK1A DYRK1B DYRK2 HSD17B10 MAOA NFE2L2 TDP1
